Organism: Candida albicans SC5314
Source: Gene Ontology annotations
Aspect: cellular component
Evidence codes: IBA biological aspect of ancestor

Genes annotated directly (3):
- CAALFM_C105360CA (non-canonical poly(A) polymerase): part of, IBA
- CAALFM_C109790CA: part of, IBA
- CAALFM_C703400CA (ATP-dependent RNA helicase): part of, IBA

GO term: TRAMP complex
A multiprotein complex having distributive polyadenylation activity of a variety of RNA substrates including hypomodified and incorrectly folded tRNAs, pre-snRNAs, pre-snoRNAs, incorrectly spliced or processed pre-mRNAs, cryptic unstable transcripts (CUTs), pre-rRNAs and rRNA fragments released as part of rRNA processing. In S. cerevisiae, the complex consists of either Pap2 (also known as Trf4) or Trf5, Air1 or Air2, and Mtr4, and is involved in RNA 3'-end processing and in RNA surveillance and quality control.
Identifier: GO:0031499
Parent terms: is a nuclear protein-containing complex
